# Dental fluorosis

Organism: Homo sapiens
Source: Enrichr library Jensen DISEASES
Set type: genes associated with a disease
Resource: http://diseases.jensenlab.org/

Genes (14):
AMBN, AMELX, AMELY, AMTN, CNOT8, CPQ, DEDD, DMTF1, FBXL5, KLK4, LIN54, MMP20, MMP25, UBASH3A
